GO term: lipopolysaccharide transport
Species: Pseudomonas aeruginosa PAO1
Database: Gene Ontology annotations
Description: The directed movement of lipopolysaccharides into, out of or within a cell, or between cells, by means of some agent such as a transporter or pore. A lipopolysaccharide is any of a group of related, structurally complex components of the outer membrane of Gram-negative bacteria. Lipopolysaccharides consist three covalently linked regions, lipid A, core oligosaccharide, and an O side chain. Lipid A is responsible for the toxicity of the lipopolysaccharide.
Identifier: GO:0015920
Synonyms: LPS transport
Parent terms: is a lipid transport; is a carbohydrate derivative transport
Aspect: biological process
Evidence codes: IBA biological aspect of ancestor; IDA direct assay; IEA electronic annotation; IMP mutant phenotype

Genes annotated directly (8):
- wapR (alpha-1,3-rhamnosyltransferase WapR): involved in, IDA PMID:19589832
- PA4460 (hypothetical protein): involved in, IEA; IBA
- wzt (ABC transporter): involved in, IMP PMID:9244257
- wzm (LPS efflux transporter membrane protein): involved in, IMP PMID:9244257; IBA
- msbA (transporter MsbA): involved in, IMP PMID:17644517
- migA (alpha-1,6-rhamnosyltransferase MigA): involved in, IDA PMID:19589832
- ostA (organic solvent tolerance protein OstA): involved in, IEA
- PA4459 (hypothetical protein): involved in, IEA; IBA

Genes annotated directly: involved in, IBA (4):
PA2678, PA3827, PA3828, PA3988
